# Chorioretinal atrophy

Organism: Homo sapiens
Source: Enrichr library DisGeNET
Set type: genes associated with a disease
Resource: https://www.disgenet.org

Genes (17):
- ABCA4 (ATP binding cassette subfamily A member 4)
- CHM (CHM Rab escort protein)
- CRX (cone-rod homeobox)
- CYP4V2 (cytochrome P450 family 4 subfamily V member 2)
- ERG (ETS transcription factor ERG)
- FSCN2 (fascin actin-bundling protein 2, retinal)
- GUCY2D (guanylate cyclase 2D, retinal)
- IMPG2 (interphotoreceptor matrix proteoglycan 2)
- JAG1 (jagged canonical Notch ligand 1)
- NRL (neural retina leucine zipper)
- OAT (ornithine aminotransferase)
- PAX2 (paired box 2)
- PRKCSH (PRKCSH beta subunit of glucosidase II)
- PRPH2 (peripherin 2)
- RPE (ribulose-5-phosphate-3-epimerase)
- SAG (S-antigen visual arrestin)
- VCAN (versican)
